Organism: Rattus norvegicus
Source: Alliance of Genome Resources disease annotations
Evidence codes: IEA electronic annotation

Associated genes (1):
- Pyroxd1 (pyridine nucleotide-disulphide oxidoreductase domain 1): implicated via orthology, IEA based on PYROXD1 (Hsa)

Disease: myofibrillar myopathy 8
A myofibrillar myopathy that is characterized by childhood onset of slowly progressive proximal muscle weakness and atrophy resulting in increased falls, gait problems, and difficulty running or climbing stairs, and has material basis in autosomal recessive inheritance of homozygous or compound heterozygous mutation in the PYROXD1 gene on chromosome 12p12.
Identifier: DOID:0080308
Synonyms: MFM8; PYROXD1-RELATED CONDITION
Parent terms: is a autosomal recessive disease; is a myofibrillar myopathy
